MULBERROFURAN D
Homo sapiens, Probes & Drugs

Targets (6):
- BACE1 (beta-secretase 1): biochemical pActivity 5.43
- ACHE (acetylcholinesterase (Yt blood group)): biochemical pActivity 4.64
- PNLIP (pancreatic lipase): biochemical pActivity 7.05
- HIF1A (hypoxia inducible factor 1 subunit alpha): cellular pActivity 5.39
- EPAS1 (endothelial PAS domain protein 1): cellular pActivity 5.06
- PTPN1 (protein tyrosine phosphatase non-receptor type 1): biochemical pActivity 5.37
